# succinate-semialdehyde dehydrogenase [NAD(P)+] activity

Organism: Candidozyma auris
Source: Gene Ontology annotations
Aspect: molecular function
Evidence codes: IEA electronic annotation

Catalysis of the reaction: succinate semialdehyde + NAD(P)+ + H2O = succinate + NAD(P)H + H+.

Genes annotated directly (3):
- B9J08_004659: enables, IEA
- CJI97_002791: enables, IEA
- CJI97_004793: enables, IEA

Identifier: GO:0009013
Parent terms: is a oxidoreductase activity, acting on the aldehyde or oxo group of donors, NAD or NADP as acceptor
